# abnormal cartilage element morphology

Organism: Xenopus tropicalis
Source: Xenbase phenotype annotations

Any unspecified morphological anomaly of the cartilage element, such as, for example, abnormal shape or colour.

Genes whose perturbation gives this phenotype (2):
- slc35d1 (solute carrier family 35 member D1): morpholino injection PMID:26100918
- pax9 (paired box 9): CRISPR PMID:32813698; morpholino injection PMID:32813698

Identifier: XPO:0101679
Synonyms: abnormal morphology of cartilage element
